DNA Damage Bypass
Homo sapiens, miEAA, miRPathDB Reactome mature

microRNAs (6):
- hsa-miR-6730-5p
- hsa-miR-653-5p
- hsa-miR-193b-3p
- hsa-miR-615-3p
- hsa-miR-2909
- hsa-miR-455-5p
